colorectal adenocarcinoma
Homo sapiens, Rat Genome Database disease ontology annotations

A colorectal carcinoma that derives from epithelial cells of glandular origin.

Identifier: DOID:0050861
Synonyms: ADENOCARCINOMA OF THE LARGE INTESTINE
Parent terms: is a colorectal carcinoma; is a adenocarcinoma
Child terms with annotated genes: rectum adenocarcinoma (10); colon adenocarcinoma (3164)
Further genes annotated only to more specific terms: 3148
Evidence codes: HEP high-throughput expression pattern; IAGP association of genotype and phenotype; IDA direct assay; IEP expression pattern; IMP mutant phenotype; ISO sequence orthology

Genes annotated directly (65):
- PCSK4 (proprotein convertase subtilisin/kexin type 4): susceptibility, IAGP PMID:27354594
- MSH2 (mutS homolog 2): disease progression, ISO PMID:11604476
- UTP23 (UTP23 small subunit processome component): susceptibility, IAGP PMID:26553438
- MAPK3 (mitogen-activated protein kinase 3): treatment, IDA PMID:25405740
- BRD8 (bromodomain containing 8): disease progression, ISO PMID:19787264
- RICTOR (RPTOR independent companion of MTOR complex 2): disease progression, IEP PMID:27729429
- KCNH1 (potassium voltage-gated channel subfamily H member 1): severity, IAGP PMID:17289873
- JUN (Jun proto-oncogene, AP-1 transcription factor subunit): IEP PMID:8264230
- RNASET2 (ribonuclease T2): IMP PMID:27014725
- TP73 (tumor protein p73): exacerbates, IEP PMID:19956069
- ERCC6 (ERCC excision repair 6, chromatin remodeling factor): IEP PMID:22966016
- SLC7A5 (solute carrier family 7 member 5): disease progression, IEP PMID:32359697
- FAM151A (family with sequence similarity 151 member A): susceptibility, IAGP PMID:27354594
- TPRX1 (tetrapeptide repeat homeobox 1): susceptibility, IAGP PMID:27354594
- BRAF (B-Raf proto-oncogene, serine/threonine kinase): disease progression, IAGP PMID:24500602
- FLT3 (fms related receptor tyrosine kinase 3): severity, IAGP PMID:33075166
- ERBB3 (erb-b2 receptor tyrosine kinase 3): severity, IEP PMID:16507107
- FGFR2 (fibroblast growth factor receptor 2): treatment, IMP PMID:31255687
- SMARCB1 (SWI/SNF related BAF chromatin remodeling complex subunit B1): disease progression, IEP PMID:27184481
- DNMT3B (DNA methyltransferase 3 beta): susceptibility, IAGP PMID:19626461
- XRCC1 (X-ray repair cross complementing 1): treatment, IAGP PMID:19908066
- CCDC17 (coiled-coil domain containing 17): susceptibility, IAGP PMID:27354594
- GPX4 (glutathione peroxidase 4): susceptibility, IAGP PMID:18850177
- TP53 (tumor protein p53): IEP PMID:8264230
- GSK3B (glycogen synthase kinase 3 beta): IEP PMID:21609933
- RUNX1 (RUNX family transcription factor 1): IEP PMID:29747153
- HPCA (hippocalcin): severity, IEP PMID:22696308
- KDR (kinase insert domain receptor): severity, IDA PMID:25372416 | treatment, IMP PMID:26325365
- BORCS5 (BLOC-1 related complex subunit 5): susceptibility, IAGP PMID:27354594
- FOS (Fos proto-oncogene, AP-1 transcription factor subunit): IEP PMID:8264230
- BIRC7 (baculoviral IAP repeat containing 7): IEP PMID:21122381
- MYD88 (MYD88 innate immune signal transduction adaptor): exacerbates, IEP PMID:28533893
- TYMS (thymidylate synthetase): ISO PMID:10226549
- EMX2 (empty spiracles homeobox 2): exacerbates, IEP PMID:28830374
- EZH2 (enhancer of zeste 2 polycomb repressive complex 2 subunit): disease progression, IAGP PMID:21926398
- BCL2L1 (BCL2 like 1): IEP PMID:8625322
- STRA6 (signaling receptor and transporter of retinol STRA6): IEP PMID:11358845
- RSPH1 (radial spoke head component 1): susceptibility, IAGP PMID:27354594
- IER2 (immediate early response 2): disease progression, IEP PMID:22120713
- RAF1 (Raf-1 proto-oncogene, serine/threonine kinase): IEP PMID:21122381
- NCOA2 (nuclear receptor coactivator 2): IEP PMID:19198856
- RGS5 (regulator of G protein signaling 5): susceptibility, IAGP PMID:27354594
- NOD2 (nucleotide binding oligomerization domain containing 2): susceptibility, IAGP PMID:27354594
- MAPK1 (mitogen-activated protein kinase 1): treatment, IDA PMID:25405740
- MAPK8 (mitogen-activated protein kinase 8): IEP PMID:21122381
- ARPC2 (actin related protein 2/3 complex subunit 2): IEP PMID:25107436
- RAC1 (Rac family small GTPase 1): disease progression, HEP PMID:30926638
- GATA6 (GATA binding protein 6): severity, IMP PMID:24452072
- RAB24 (RAB24, member RAS oncogene family): susceptibility, IAGP PMID:27354594
- IL16 (interleukin 16): susceptibility, IAGP PMID:27354594
- CA12 (carbonic anhydrase 12): severity, IEP PMID:10666387
- JUNB (JunB proto-oncogene, AP-1 transcription factor subunit): IEP PMID:10874008
- MIR31 (microRNA 31): IEP PMID:21658006
- KMT2B (lysine methyltransferase 2B): IMP PMID:22713656
- DOK3 (docking protein 3): susceptibility, IAGP PMID:27354594
- CD44 (CD44 molecule (IN blood group)): disease progression, IDA PMID:16425351
- CYP4F8 (cytochrome P450 family 4 subfamily F member 8): susceptibility, IAGP PMID:27354594
- CYP24A1 (cytochrome P450 family 24 subfamily A member 1): susceptibility, IAGP PMID:28009432
- GJB3 (gap junction protein beta 3): susceptibility, IAGP PMID:27354594
- STAT5B (signal transducer and activator of transcription 5B): ameliorates, IMP PMID:23733954 | disease progression, IEP PMID:21826656
- GSTM1 (glutathione S-transferase mu 1): IAGP PMID:12421502
- GSTT1 (glutathione S-transferase theta 1): IAGP PMID:12421502 | onset, IAGP PMID:12682546
- BCL2L2 (BCL2 like 2): disease progression, IEP PMID:10638987
- ABCB1 (ATP binding cassette subfamily B member 1): susceptibility, IAGP PMID:16107775
- TPST1 (tyrosylprotein sulfotransferase 1): susceptibility, IAGP PMID:27354594

Shown not to apply (1):
- SOCS1 (suppressor of cytokine signaling 1): no association, IEP PMID:25339048
